Gene list: HP_BLOODY_DIARRHEA
Species: Homo sapiens
Database: MSigDB 2026.2.Hs, Human Phenotype Ontology
Description: Bloody diarrhea. Passage of many stools containing blood. []
Exact source: HP:0025085

Members (49):
ACVRL1 ADAM17 AMACR APC ARPC1B ARPC5 ATRX BMPR1A CARD8 CD109 CDKN1B CDKN2B COX15 CYP7B1 ENG F5 F8 F9 FAH GP1BA GP1BB GREM1 HPS1 IFIH1 IL10RA
IL37 ITGA2 ITGA2B ITGB3 KIF23 MEN1 OAS2 PI4KA PLVAP PTEN RACGAP1 RBCK1 SHARPIN SI SKIC2 SKIC3 SMAD4 SPOUT1 SREBF1 STK11 TAOK1 TGFB1 TTC7A WAS
